Organism: Mus musculus
Source: ChIP-Atlas target genes
Method: ChIP-seq peaks within 1 kb of the transcription start site, averaged over public experiments; at most 1,000 genes are listed

Genes ranked by mean peak score (4):
Sox2, Rps29, Asmt, Hif3a

Factor: Tnni2 (troponin I, skeletal, fast 2)
